GO term: thyroxine 5'-deiodinase activity
Species: Canis lupus familiaris
Database: Gene Ontology annotations
Description: Catalysis of the reaction: 3,3',5-triiodo-L-thyronine + iodide + acceptor + H+ = L-thyroxine + acceptor-H2.
Identifier: GO:0004800
Synonyms: outer ring-deiodinating pathway; thyroxine 5' deiodinase activity
Parent terms: is a oxidoreductase activity, acting on X-H and Y-H to form an X-Y bond
Aspect: molecular function
Evidence codes: IBA biological aspect of ancestor; IEA electronic annotation; ISS sequence or structural similarity

Genes annotated directly (2):
- DIO1 (iodothyronine deiodinase 1): enables, IEA; ISS; IBA
- DIO2 (iodothyronine deiodinase 2): enables, IEA
